Compound: CURCUMIN
Species: Homo sapiens
Database: DGIdb

Targets (68):
- ABCB1 (ATP binding cassette subfamily B member 1): NCI, PharmGKB
- ABCG2 (ATP binding cassette subfamily G member 2 (JR blood group)): PharmGKB
- ALPG (alkaline phosphatase, germ cell): DTC
- ALPI (alkaline phosphatase, intestinal): DTC
- ANPEP (alanyl aminopeptidase, membrane): NCI
- APP (amyloid beta precursor protein): DTC, TTD
- BDNF (brain derived neurotrophic factor): NCI
- CA1 (carbonic anhydrase 1): TTD
- CA12 (carbonic anhydrase 12): TTD
- CA2 (carbonic anhydrase 2): TTD
- CA6 (carbonic anhydrase 6): TTD
- CAMK2A (calcium/calmodulin dependent protein kinase II alpha): DTC
- CCN2 (cellular communication network factor 2): NCI
- CFTR (CF transmembrane conductance regulator): PharmGKB
- CYP3A4 (cytochrome P450 family 3 subfamily A member 4): TTD
- DDIT3 (DNA damage inducible transcript 3): NCI
- DFFB (DNA fragmentation factor subunit beta): NCI
- DNMT1 (DNA methyltransferase 1): DTC, TTD
- DNMT3B (DNA methyltransferase 3 beta): TTD
- EGFR (epidermal growth factor receptor): DTC
- EP300 (EP300 lysine acetyltransferase): inhibitor; GuideToPharmacology
- ERBB2 (erb-b2 receptor tyrosine kinase 2): DTC
- ERBB3 (erb-b2 receptor tyrosine kinase 3): DTC
- ERBB4 (erb-b2 receptor tyrosine kinase 4): DTC
- GLS (glutaminase): DTC
- GMNN (geminin DNA replication inhibitor): DTC
- GSTM1 (glutathione S-transferase mu 1): NCI
- GSTP1 (glutathione S-transferase pi 1): NCI
- HPGD (15-hydroxyprostaglandin dehydrogenase): DTC
- HSD17B3 (hydroxysteroid 17-beta dehydrogenase 3): DTC
- IAPP (islet amyloid polypeptide): DTC
- KDM4E (lysine demethylase 4E): DTC
- MAPT (microtubule associated protein tau): DTC
- MMP13 (matrix metallopeptidase 13): TTD
- MMP9 (matrix metallopeptidase 9): TTD
- NFE2L2 (NFE2 like bZIP transcription factor 2): DTC
- NOS2 (nitric oxide synthase 2): TTD
- PTGES (prostaglandin E synthase): DTC
- PTGS1 (prostaglandin-endoperoxide synthase 1): DTC
- PTGS2 (prostaglandin-endoperoxide synthase 2): DTC, TTD
- SLC2A4 (solute carrier family 2 member 4): NCI
- SMAD2 (SMAD family member 2): DTC
- SMAD3 (SMAD family member 3): DTC
- THBD (thrombomodulin): NCI
- TOP1 (DNA topoisomerase I): DTC
- TRPV4 (transient receptor potential cation channel subfamily V member 4): activator; GuideToPharmacology
- TUBA1A (tubulin alpha 1a): DTC
- TUBA1B (tubulin alpha 1b): DTC
- TUBA1C (tubulin alpha 1c): DTC
- TUBA3C (tubulin alpha 3c): DTC
- TUBA3D (tubulin alpha 3d): DTC
- TUBA3E (tubulin alpha 3e): DTC
- TUBA4A (tubulin alpha 4a): DTC
- TUBB (tubulin beta class I): DTC
- TUBB1 (tubulin beta 1 class VI): DTC
- TUBB2A (tubulin beta 2A class IIa): DTC
- TUBB2B (tubulin beta 2B class IIb): DTC
- TUBB3 (tubulin beta 3 class III): DTC
- TUBB4A (tubulin beta 4A class IVa): DTC
- TUBB4B (tubulin beta 4B class IVb): DTC
- TUBB6 (tubulin beta 6 class V): DTC
- TUBB8 (tubulin beta 8 class VIII): DTC
- UGT1A7 (UDP glucuronosyltransferase family 1 member A7): NCI
- USP1 (ubiquitin specific peptidase 1): DTC
- USP2 (ubiquitin specific peptidase 2): DTC
- VDR (vitamin D receptor): DTC
- WT1 (WT1 transcription factor): NCI
- XDH (xanthine dehydrogenase): TTD
